# regulation of neural retina development

Organism: Rattus norvegicus
Source: Gene Ontology annotations
Aspect: biological process
Evidence codes: IEA electronic annotation; ISO sequence orthology; ISS sequence or structural similarity

Any process that modulates the rate, frequency, or extent of neural retina development, the progression of the neural retina over time from its initial formation to the mature structure. The neural retina is the part of the retina that contains neurons and photoreceptor cells.

Genes annotated directly (3):
- Dll4 (delta like canonical Notch ligand 4): involved in, ISO
- Ptf1a (pancreas associated transcription factor 1a): involved in, ISS; IEA; ISO
- Six3 (SIX homeobox 3): involved in, ISO

Identifier: GO:0061074
Parent terms: is a regulation of developmental process
Regulates: regulates neural retina development
